KIF4A (Homo sapiens): relations recorded in curated interaction databases

KIF4A interacts with ACTC1 (BioGRID) [PMID 30890647]; ACTR6 (BioGRID) [PMID 26344197]; ADARB1 (BioGRID) [PMID 32433965]; ANAPC4 (BioGRID) [PMID 29549242]; ANGPT4 (BioGRID) [PMID 33961781]; APP (BioGRID) [PMID 21832049]; AR (IntAct/BioGRID) [PMID 33640491]; ARL4D (BioGRID) [PMID 35844135]; BCAR1 (BioGRID) [PMID 33001583]; BLOC1S6 (BioGRID) [PMID 33961781]; BRCA1 (IntAct) [PMID 29656893]; BRCA2 (BioGRID) [PMID 18604178]; BRD4 (BioGRID) [PMID 31239290, 32416067]; BTF3 (BioGRID) [PMID 33644029]; CAVIN1 (BioGRID) [PMID 35831314]; CBL (BioGRID) [PMID 36470425]; CBX3 (BioGRID) [PMID 34079125]; CCAR1 (BioGRID) [PMID 35831314]; CCND1 (IntAct) [PMID 28160558]; CDC5L (IntAct/BioGRID) [PMID 20467437]; CDK8 (IntAct/BioGRID) [PMID 29568061]; CENPA (BioGRID) [PMID 34079125]; CENPE (IntAct) [PMID 28160558]; CUL3 (BioGRID) [PMID 35563538]; DNMT3B (BioGRID) [PMID 15148359].
KIF4A interacts with DNPEP (IntAct/BioGRID) [PMID 17353931]; EAF2 (IntAct/BioGRID) [PMID 30021884]; EED (BioGRID) [PMID 24457600]; EEF1AKMT3 (BioGRID) [PMID 33961781]; EFTUD2 (BioGRID) [PMID 28515276]; ESR1 (IntAct/BioGRID) [PMID 31527615]; ESR2 (BioGRID) [PMID 29509190]; FAM9C (BioGRID) [PMID 33961781]; GBF1 (BioGRID) [PMID 26344197]; H2BC10 (IntAct/BioGRID) [PMID 25281560, 34079125]; H2BC21 (BioGRID) [PMID 35271311]; H2BC3 (BioGRID) [PMID 27248496]; H2BC4 (IntAct/BioGRID) [PMID 25281560, 34079125]; H2BC6 (IntAct/BioGRID) [PMID 25281560, 34079125]; H2BC7 (IntAct/BioGRID) [PMID 25281560, 34079125]; H2BC8 (IntAct/BioGRID) [PMID 25281560, 34079125]; H3-3A (BioGRID) [PMID 36089195]; H3-3B (BioGRID) [PMID 36089195]; H3C1 (IntAct/BioGRID) [PMID 29568061, 34079125, 36089195]; H3C10 (IntAct/BioGRID) [PMID 29568061, 34079125, 36089195]; H3C11 (IntAct/BioGRID) [PMID 29568061, 34079125, 36089195]; H3C12 (IntAct/BioGRID) [PMID 29568061, 34079125, 36089195]; H3C2 (IntAct/BioGRID) [PMID 29568061, 34079125, 36089195]; H3C3 (IntAct/BioGRID) [PMID 29568061, 34079125, 36089195]; H3C4 (IntAct/BioGRID) [PMID 29568061, 34079125, 36089195].
KIF4A interacts with H3C6 (IntAct/BioGRID) [PMID 29568061, 34079125, 36089195]; H3C7 (IntAct/BioGRID) [PMID 29568061, 34079125, 36089195]; H3C8 (IntAct/BioGRID) [PMID 29568061, 34079125, 36089195]; H4C1 (BioGRID) [PMID 27248496, 30804502]; H4C11 (BioGRID) [PMID 27248496, 30804502]; H4C12 (BioGRID) [PMID 27248496, 30804502]; H4C13 (BioGRID) [PMID 27248496, 30804502]; H4C14 (BioGRID) [PMID 27248496, 30804502]; H4C15 (BioGRID) [PMID 27248496, 30804502]; H4C16 (BioGRID) [PMID 27248496, 30804502]; H4C2 (BioGRID) [PMID 27248496, 30804502]; H4C3 (BioGRID) [PMID 27248496, 30804502]; H4C4 (BioGRID) [PMID 27248496, 30804502]; H4C5 (BioGRID) [PMID 27248496, 30804502]; H4C6 (BioGRID) [PMID 27248496, 30804502]; H4C8 (BioGRID) [PMID 27248496, 30804502]; H4C9 (BioGRID) [PMID 27248496, 30804502]; HAT1 (BioGRID) [PMID 35831314]; HDAC1 (BioGRID) [PMID 35831314]; HMG20B (BioGRID/HPRD) [PMID 12809554]; HNRNPCL2 (BioGRID) [PMID 33961781]; KCTD15 (BioGRID) [PMID 29665387]; KIF14 (BioGRID) [PMID 31586073]; KIF4B (BioGRID) [PMID 33961781]; LRRK2 (IntAct) [PMID 31046837].
KIF4A interacts with MMS19 (BioGRID) [PMID 22678362]; MOB3C (BioGRID) [PMID 37536630]; MOV10 (BioGRID) [PMID 22658674]; MRFAP1L1 (BioGRID) [PMID 33961781]; MST1R (IntAct/BioGRID) [PMID 35384245]; MYC (BioGRID) [PMID 29467282, 36424410]; NAA40 (BioGRID) [PMID 33916271]; NCAPH (BioGRID) [PMID 35271311]; NFATC1 (IntAct/BioGRID) [PMID 25609649]; NFATC2 (BioGRID) [PMID 27637333]; NHLRC2 (BioGRID) [PMID 31594818]; NTRK1 (BioGRID) [PMID 25921289]; NUPR1 (BioGRID) [PMID 32780723]; NXF1 (BioGRID) [PMID 22658674]; PARP1 (BioGRID) [PMID 34079125]; PHF14 (IntAct) [PMID 28160558]; PICK1 (BioGRID) [PMID 33961781]; PLEKHA4 (BioGRID) [PMID 31091453]; PRC1 (IntAct/BioGRID) [PMID 15297875, 23870126, 31586073]; PRKN (BioGRID) [PMID 35509820]; RHOG (IntAct) [PMID 33513601]; RNH1 (BioGRID) [PMID 35831314]; SIN3A (BioGRID) [PMID 35831314]; SIRT6 (BioGRID) [PMID 24169447]; SIRT7 (BioGRID) [PMID 22586326].
KIF4A interacts with SMARCA5 (BioGRID) [PMID 35831314]; SMC2 (BioGRID) [PMID 35831314]; SMC4 (BioGRID) [PMID 35831314]; SNW1 (IntAct/BioGRID) [PMID 20467437]; SPATA6L (IntAct/BioGRID) [PMID 26186194, 28514442]; SUMO2 (BioGRID) [PMID 32786267]; TBC1D23 (BioGRID) [PMID 35271311]; TERF2IP (BioGRID) [PMID 34079125]; TGFB1 (BioGRID) [PMID 27684187]; TGOLN2 (BioGRID) [PMID 35696571]; TIPARP (BioGRID) [PMID 35439318]; TRIM67 (BioGRID) [PMID 36215168]; TTF2 (IntAct/HPRD) [PMID 12927788]; TUBA1A (IntAct) [PMID 27291054]; TUBB3 (IntAct) [PMID 27291054]; TUBB4B (BioGRID) [PMID 35271311]; UHRF2 (BioGRID) [PMID 27114453]; VIRMA (BioGRID) [PMID 29507755]; XRCC6 (BioGRID) [PMID 30585729]; ZNF330 (BioGRID) [PMID 34079125]; ZPR1 (BioGRID) [PMID 26344197]; ZRANB1 (BioGRID) [PMID 33853758, 35944360].
KIF4A is in a complex with DNMT3B (CORUM) [PMID 15148359]; HDAC1 (CORUM) [PMID 15148359]; SIN3A (CORUM) [PMID 15148359]; SMARCA5 (CORUM) [PMID 15148359]; SMC2 (CORUM) [PMID 15148359]; SMC4 (CORUM) [PMID 15148359].